Organism: Homo sapiens
Source: Enrichr
Each entry lists genes annotated to a Gene Ontology biological process.

## Purine Ribonucleoside Metabolic Process (GO:0046128)
Genes: ACP3, ADA, DGUOK, ENPP4, NT5C1A, NT5C1B

## Purine-containing Compound Salvage (GO:0043101)
Genes: ADA, HPRT1, PGM2, PNP, QNG1

## Positive Regulation of Plasminogen Activation (GO:0010756)
Genes: ANXA2, CLEC3B, ENO1, F12, HPN, MELTF, PLGRKT, S100A10

## Pyrimidine Deoxyribonucleoside Monophosphate Catabolic Process (GO:0009178)
Genes: CDA, NT5C, NT5C3A, NT5M, UPP2

## Pyrimidine Deoxyribonucleotide Biosynthetic Process (GO:0009221)
Genes: CDADC1, CMPK2, DCTD, DTYMK, DUT, NME3, SHMT1, TYMS

## Pyrimidine Nucleobase Catabolic Process (GO:0006208)
Genes: ALDH6A1, CRMP1, DPYD, DPYS, DPYSL2, DPYSL3, DPYSL4, DPYSL5

## Pyrimidine Nucleobase Transport (GO:0015855)
Genes: AQP9, SLC28A1, SLC29A1, SLC29A2, SLC29A3

## Pyrimidine Nucleoside Transport (GO:0015864)
Genes: SLC28A1, SLC28A2, SLC28A3, SLC29A1, SLC29A2, SLC29A3

## Pyrimidine Nucleotide Biosynthetic Process (GO:0006221)
Genes: AK5, CMPK1, DHODH, PRPS1, SLC4A7

## Pyrimidine Nucleotide Metabolic Process (GO:0006220)
Genes: CTPS2, DCK, DCTD, ENPP3, PRPS1, SLC4A7

## Pyrimidine Ribonucleoside Monophosphate Catabolic Process (GO:0009175)
Genes: CDA, DPYD, NT5C, NT5C3A, NT5M, UPP2

## Pyrimidine Ribonucleotide Metabolic Process (GO:0009218)
Genes: AK3, AK5, CMPK1, DHODH, ENTPD4, ENTPD7

## Regulation of Fas Signaling Pathway (GO:1902044)
Genes: IL2RG, IL7, IL7R, SMAD5, SP100, TMBIM1, ZDHHC7

## Pyroptotic Cell Death (GO:0141201)
Genes: GSDMB, GSDMD, GSDME, GZMA, NINJ1

## Pyruvate Biosynthetic Process (GO:0042866)
Genes: HOGA1, ME3, PKLR, PKM, SDS, SRR, VDAC1

## Pyruvate Catabolic Process (GO:0042867)
Genes: LDHA, LDHAL6A, LDHAL6B, LDHB, LDHC

## Pyruvate Decarboxylation to acetyl-CoA (GO:0006086)
Genes: DLAT, DLD, PDHA1, PDHA2, PDHB, PDHX

## Pyruvate Transmembrane Transport (GO:1901475)
Genes: MPC1, MPC1L, MPC2, SLC16A3, SLC16A7

## Quaternary Ammonium Group Transport (GO:0015697)
Genes: SLC22A1, SLC22A3, SLC22A4, SLC22A5, SLC25A19, SLC44A4, SLC6A20

## RIG-I Signaling Pathway (GO:0039529)
Genes: CLPB, OAS3, PHB1, PHB2, RIGI, RNF135, TRIM25

## RNA Decapping (GO:0110154)
Genes: DCP1A, DCPS, DXO, NUDT12, NUDT16, NUDT17, NUDT3

## Diphosphoinositol Polyphosphate Metabolic Process (GO:0071543)
Genes: NUDT10, NUDT11, NUDT3, NUDT4, NUDT4B

## RNA Surveillance (GO:0071025)
Genes: GTPBP1, TRNT1, UPF1, UPF2, UPF3A, UPF3B, WDR82, ZC3H4

## RRNA 2'-O-methylation (GO:0000451)
Genes: FBL, FBLL1, MRM1, MRM2, MRM3, NOP56, NOP58, SNU13

## RRNA 5'-End Processing (GO:0000967)
Genes: ABT1, NOP14, NOP9, TBL3, UTP20

## Nucleoside Triphosphate Biosynthetic Process (GO:0009142)
Genes: AK3, AK4, NME1, NME2, NME3, NME4

## Tonic Smooth Muscle Contraction (GO:0014820)
Genes: EDN1, EDN2, EDN3, EDNRA, MYLK

## Receptor-mediated Virion Attachment to Host Cell (GO:0046813)
Genes: ACE2, CLEC4M, DPP4, GAS6, ICAM1, LRRC15, TMPRSS2

## Regulation of AIM2 Inflammasome Complex Assembly (GO:0140971)
Genes: GBP2, GBP5, IFI16, PYDC5, TRIM11

## Regulation of AMPA Glutamate Receptor Clustering (GO:1904717)
Genes: ADAM22, LGI1, SHISA6, SHISA7, ZDHHC2

## Regulation of ARF Protein Signal Transduction (GO:0032012)
Genes: ARFGAP1, GIT1, GIT2, MAP4K4, MAPRE2

## Dense Core Granule Cytoskeletal Transport (GO:0099519)
Genes: KIF1A, KIF1B, KIF1C, KIF5A, KIF5B, PPFIA2, SYT4, TANC2

## Positive Regulation of Hemoglobin Biosynthetic Process (GO:0046985)
Genes: ABCB10, KLF4, LDB1, PRMT1, SLC25A37, SLC6A9

## Regulation of ATPase-coupled Calcium Transmembrane Transporter Activity (GO:1901894)
Genes: ATP2A1, PLN, SLN, STRIT1, TLR9, VMP1

## Negative Regulation of Immune Response to Tumor Cell (GO:0002838)
Genes: AHR, CD274, IL4I1, LAG3, MAPK3, PDCD1, UFL1, USP5

## Regulation of CD4-positive, CD25-positive, Alpha-Beta Regulatory T Cell Differentiation (GO:0032829)
Genes: FOXP3, HLA-DRA, HLA-DRB1, KCNK18, KLHL25

## Regulation of CD4-positive, Alpha-Beta T Cell Activation (GO:2000514)
Genes: AGER, CD55, HLA-DRA, HLA-DRB1, HLA-DRB3, SH3RF1, TARM1, TWSG1

## Positive Regulation of Complement Activation (GO:0045917)
Genes: CFHR1, CFHR2, CFHR5, CFP, CR1, IL1B, PHB1, TREM2

## Regulation of CD8-positive, Alpha-Beta T Cell Proliferation (GO:2000564)
Genes: HLA-A, HLA-E, IRF1, MAPK8IP1, SH3RF1, SLC4A2, VSIR, XCL1

## Regulation of Gonadotropin Secretion (GO:0032276)
Genes: GJA1, GNAQ, INHBA, KISS1, KISS1R, NPVF


Collection: GO Biological Process 2026
